Organism: Rattus norvegicus
Source: Gene Ontology annotations
Aspect: cellular component
Evidence codes: IBA biological aspect of ancestor; IEA electronic annotation; ISO sequence orthology

Genes annotated directly (5):
- Snx5 (sorting nexin 5): part of, IEA; ISO
- Snx6 (sorting nexin 6): part of, IEA; ISO
- Snx1 (sorting nexin 1): part of, IBA; IEA; ISO
- Snx32 (sorting nexin 32): part of, IEA; ISO
- Snx2 (sorting nexin 2): part of, ISO

GO term: retromer, tubulation complex
The dimeric subcomplex of the retromer, believed to be peripherally associated with the membrane. This dimeric complex is responsible for remodeling endosomal membranes to form a tube-structure to which cargo molecules are selected for recycling. The budding yeast complex comprises Vps5p and Vps17p, and may contain multiple copies of a Vps5p/Vps17p dimer. The mammalian complex contains SNX1 or SNX2 dimerized with SNX5 or SNX6.
Identifier: GO:0030905
Synonyms: heterodimeric membrane-deforming retromer subcomplex; retromer complex, outer shell; SNX-BAR dimer
Parent terms: is a membrane protein complex; part of retromer complex
